Disease: bone structure disease
Species: Homo sapiens
Database: Rat Genome Database disease ontology annotations
Description: A bone disease that has material basis in an abnormality in the location or function of the skeletal structure.
Identifier: DOID:0080010
Synonyms: ABNORMAL BONE STRUCTURE
Parent terms: is a bone disease
Child terms with annotated genes: scoliosis (308); bone deterioration disease (51); spondylosis (6); spondylolysis (4); spondylolisthesis (1); Spinal Curvatures (338)
Further genes annotated only to more specific terms: 382
Evidence codes: IAGP association of genotype and phenotype; ISS sequence or structural similarity

Genes annotated directly (11):
- POSTN (periostin): ISS from MouseDO
- COL1A1 (collagen type I alpha 1 chain): IAGP from ClinVar PMID:25741868
- GHR (growth hormone receptor): IAGP from ClinVar PMID:15055350
- IARS2 (isoleucyl-tRNA synthetase 2, mitochondrial): IAGP from ClinVar PMID:25741868
- QRFPR (pyroglutamylated RFamide peptide receptor): ISS from MouseDO
- MECP2 (methyl-CpG binding protein 2): IAGP from ClinVar PMID:25741868
- NBAS (NBAS subunit of NRZ tethering complex): IAGP from ClinVar PMID:25741868
- PTPN11 (protein tyrosine phosphatase non-receptor type 11): IAGP from ClinVar PMID:11704759
- PRELP (proline and arginine rich end leucine rich repeat protein): IAGP from ClinVar PMID:25741868
- POLR3B (RNA polymerase III subunit B): IAGP from ClinVar PMID:22036172; IAGP from ClinVar PMID:25741868
- SEC24D (SEC24 homolog D, COPII component): IAGP from ClinVar; IAGP from ClinVar PMID:16199547
